# male meiosis I

Organism: Mus musculus
Source: Gene Ontology annotations
Aspect: biological process
Evidence codes: IBA biological aspect of ancestor; IDA direct assay; IEA electronic annotation; IMP mutant phenotype

A cell cycle process comprising the steps by which a cell progresses through male meiosis I, the first meiotic division in the male germline.

Genes annotated directly (31):
- Brme1 (break repair meiotic recombinase recruitment factor 1): involved in, IDA PMID:32345962
- Ubb (ubiquitin B): acts upstream of or within, IMP (occurs in spermatocyte) PMID:18070917
- Spo11 (SPO11 initiator of meiotic double stranded breaks): acts upstream of or within, IMP (occurs in spermatocyte) PMID:17696610; IMP (occurs in spermatocyte) PMID:18694567
- Slc2a8 (solute carrier family 2, (facilitated glucose transporter), member 8): involved in, IEA
- Dnmt3c (DNA methyltransferase 3C): acts upstream of, IMP PMID:27856912
- Dmc1 (DNA meiotic recombinase 1): acts upstream of or within, IMP (occurs in spermatocyte) PMID:17696610 | involved in, IMP PMID:9660953; IMP PMID:9660954
- Rpl10l (ribosomal protein L10-like): involved in, IMP PMID:28502657; IBA
- Mov10l1 (Mov10 like RISC complex RNA helicase 1): involved in, IMP PMID:20547853; IMP PMID:23166510
- Trip13 (thyroid hormone receptor interactor 13): acts upstream of or within, IMP (occurs in spermatocyte; occurs in testis) PMID:17696610
- Brca2 (breast cancer 2, early onset): acts upstream of or within, IMP (occurs in spermatocyte; occurs in testis) PMID:14660434 | involved in, IDA PMID:32345962
- Mei1 (meiotic double-stranded break formation protein 1): acts upstream of or within, IMP (occurs in spermatocyte) PMID:17696610
- Ubr2 (ubiquitin protein ligase E3 component n-recognin 2): acts upstream of or within, IMP PMID:14585983
- Hsf2bp (heat shock transcription factor 2 binding protein): involved in, IDA PMID:30760716; IDA PMID:31242413; IDA PMID:32345962
- Btbd18 (BTB domain containing 18): involved in, IMP PMID:28292424
- Dmrtc2 (doublesex and mab-3 related transcription factor like family C2): acts upstream of or within, IMP (occurs in primary spermatocyte; occurs in testis) PMID:17447844
- Meioc (meiosis specific with coiled-coil domain): involved in, IMP PMID:26742488; IBA
- Ing2 (inhibitor of growth family, member 2): involved in, IMP PMID:21124965
- Rec8 (REC8 meiotic recombination protein): acts upstream of or within, IMP (occurs in spermatocyte) PMID:17696610
- Mybl1 (Myb proto-oncogene like 1): involved in, IMP PMID:21750041; IMP PMID:23523368
- Slc25a31 (solute carrier family 25 (mitochondrial carrier; adenine nucleotide translocator), member 31): involved in, IMP PMID:19556438
- Siah1a (siah E3 ubiquitin protein ligase 1A): acts upstream of or within, IMP PMID:11884614
- Foxj2 (forkhead box J2): involved in, IMP PMID:27316861; IEA
- Brdt (bromodomain, testis-specific): involved in, IMP PMID:22922464
- Ddx4 (DEAD box helicase 4): acts upstream of or within, IMP (occurs in male germ cell; occurs in testis) PMID:10766740 | involved in, IMP PMID:28633017
- Zscan21 (zinc finger and SCAN domain containing 21): involved in, IMP PMID:27492080
- Tdrd9 (tudor domain containing 9): involved in, IMP PMID:28633017
- Dnmt3l (DNA methyltransferase 3-like): involved in, IMP PMID:15318244
- Foxj3 (forkhead box J3): involved in, IMP PMID:27739607; IEA
- Rad51c (RAD51 paralog C): acts upstream of or within, IMP PMID:17312021
- Meiob (meiosis specific with OB domains): involved in, IMP PMID:24068956; IMP PMID:24240703
- Hspa2 (heat shock protein family A (Hsp70) member 2): acts upstream of or within, IMP PMID:9409676

Identifier: GO:0007141
Synonyms: male meiosis I nuclear division
Parent terms: is a meiosis I; is a male meiotic nuclear division
